MBF transcription complex
Caenorhabditis elegans, Gene Ontology annotations

A protein complex that binds to the Mlu1 cell cycle box (MCB) promoter element, consensus sequence ACGCGN, and is involved in regulation of transcription during the G1/S transition of the cell cycle. In Saccharomyces, the complex contains a heterodimer of the DNA binding protein Mbp1p and the activator Swi6p, and is associated with additional proteins known as Nrm1p, Msa1p, and Msa2p; in Schizosaccharomyces the complex contains Res1p, Res2p, and Cdc10p.

Identifier: GO:0030907
Synonyms: DSC1 transcription factor complex; MBF; Mlu1-box binding factor
Parent terms: is a RNA polymerase II transcription regulator complex
Aspect: cellular component
Evidence codes: IBA biological aspect of ancestor

Genes annotated directly (1):
- cec-10 (Chromo domain-containing protein): part of, IBA
